Organism: Aspergillus nidulans FGSC A4
Source: Gene Ontology annotations
Aspect: cellular component
Evidence codes: IBA biological aspect of ancestor; IEA electronic annotation

Genes annotated directly (4):
- ANIA_00260 (DNA primase subunit PRI2): part of, IBA; IEA
- ANIA_03033 (DNA primase subunit PRI1): part of, IBA; IEA
- ANIA_10755: part of, IBA; IEA
- ANIA_10855: part of, IBA

GO term: alpha DNA polymerase:primase complex
A complex of four polypeptides, comprising large and small DNA polymerase alpha subunits and two primase subunits, which are capable of catalyzing the synthesis of an RNA primer on the lagging strand of replicating DNA and the subsequent synthesis of a small stretch of DNA. The smaller of the two primase subunits alone can catalyze oligoribonucleotide synthesis.
Identifier: GO:0005658
Synonyms: DNA polymerase alpha:primase complex; heterotetrameric polymerase alpha holoenzyme
Parent terms: is a DNA polymerase complex; is a nuclear DNA-directed RNA polymerase complex; part of nuclear replisome
